# dATP diphosphatase activity

Organism: Rattus norvegicus
Source: Gene Ontology annotations
Aspect: molecular function
Evidence codes: IEA electronic annotation; ISO sequence orthology

Catalysis of the reaction: dATP + H2O = dAMP + H+ + diphosphate.

Genes annotated directly (1):
- Nudt1 (nudix hydrolase 1): enables, IEA; ISO

Identifier: GO:0008828
Synonyms: 2-hydroxy-(d)ATP pyrophosphatase activity; 2-hydroxy-(deoxy)adenosine-triphosphate pyrophosphatase activity; dATP pyrophosphohydrolase activity
Parent terms: is a nucleoside triphosphate diphosphatase activity
